# primary sclerosing cholangitis

Organism: Caenorhabditis elegans
Source: Alliance of Genome Resources disease annotations
Evidence codes: IEA electronic annotation

A sclerosing cholangitis characterized by fibroobliterative inflammation of the biliary tract, leading to cirrhosis and portal hypertension.

Associated genes (14):
- daf-12 (Nuclear hormone receptor HR3;Nuclear hormone receptor family member daf-12): marker via orthology, IEA based on VDR (Hsa)
- gnrr-1 (G-protein coupled receptors family 1 profile domain-containing protein): marker via orthology, IEA based on GNRHR (Hsa)
- nhr-48 (Nuclear hormone receptor family member nhr-48;Nuclear receptor domain-containing protein): marker via orthology, IEA based on VDR (Hsa)
- pgp-1 (Multidrug resistance protein pgp-1): implicated via orthology, IEA based on Abcb4 (Mmu)
- pgp-12 (P-GlycoProtein related): implicated via orthology, IEA based on Abcb4 (Mmu)
- pgp-14 (P-glycoprotein 14): implicated via orthology, IEA based on Abcb4 (Mmu)
- pgp-2 (ABC-type xenobiotic transporter): implicated via orthology, IEA based on Abcb4 (Mmu)
- pgp-3 (Multidrug resistance protein pgp-3): implicated via orthology, IEA based on Abcb4 (Mmu)
- pgp-4 (P-GlycoProtein related): implicated via orthology, IEA based on Abcb4 (Mmu)
- pgp-5 (P-GlycoProtein related): implicated via orthology, IEA based on Abcb4 (Mmu)
- pgp-6 (P-GlycoProtein related): implicated via orthology, IEA based on Abcb4 (Mmu)
- pgp-7 (P-GlycoProtein related): implicated via orthology, IEA based on Abcb4 (Mmu)
- pgp-8 (P-GlycoProtein related): implicated via orthology, IEA based on Abcb4 (Mmu)
- pgp-9 (P-GlycoProtein related): implicated via orthology, IEA based on Abcb4 (Mmu)

Identifier: DOID:0060643
Synonyms: primary sclerosing cholangitides; PSC
Parent terms: is a sclerosing cholangitis
